Organism: Mus musculus
Source: MSigDB 2026.2.Mm, Mammalian Phenotype Ontology

Members (7):
- Rock1 (Rho-associated coiled-coil containing protein kinase 1)
- Ube2q1 (ubiquitin-conjugating enzyme E2Q family member 1)
- Tsix (X (inactive)-specific transcript, opposite strand)
- Smg6 (SMG6 nonsense mediated mRNA decay factor)
- Rpl38 (ribosomal protein L38)
- Bsg (basigin)
- Ptpn11 (protein tyrosine phosphatase, non-receptor type 11)

Gene list: MP_EMBRYONIC_LETHALITY_AT_IMPLANTATION_INCOMPLETE_PENETRANCE
the appearance of lower than Mendelian ratios of organisms of a given genotype due to death of some, but not all of the organisms at the point of implantation (Mus: E4.5)
Exact source: MP:0011103
